# Sebocystomatosis

Organism: Homo sapiens
Source: Orphanet rare diseases and associated genes

Sebocystomatosis is characterized by multiple (100 to 2000) asymptomatic dermal cysts that usually occur on the sternal region, upper back, axillae and proximal parts of the extremities.

Associated genes (1):
- KRT17 (keratin 17): disease-causing germline mutation(s), PMID:26165312

Identifier: ORPHA:841
Parent terms: is a Genetic sebaceous gland anomaly; is a Sebaceous gland anomaly
